Organism: Sus scrofa
Source: miEAA, miRBase Chromosomes mature

microRNAs (1):
- ssc-miR-124a

microRNA set: Chromosome UScaf3700
